inositol-5-diphosphate-1,2,3,4,6-pentakisphosphate diphosphatase activity
Canis lupus familiaris, Gene Ontology annotations

Catalysis of the reaction: 5-diphospho-1D-myo-inositol 1,2,3,4,6-pentakisphosphate + H2O = 1D-myo-inositol 1,2,3,4,5,6-hexakisphosphate + phosphate + H+.

Identifier: GO:0052845
Parent terms: is a inositol diphosphate pentakisphosphate diphosphatase activity
Aspect: molecular function
Evidence codes: IBA biological aspect of ancestor

Genes annotated directly (2):
- NUDT3 (nudix hydrolase 3): enables, IBA
- NUDT4 (nudix hydrolase 4): enables, IBA
